Organism: Homo sapiens
Source: Harmonizome dataset CTD Gene-Disease Associations
Set type: disease
Association: gene-disease associations by manual literature curation
Measurement: association by literature curation

Genes (18):
- PLA2G7 (phospholipase A2 group VII)
- MYO5B (myosin VB)
- SLC2A1 (solute carrier family 2 member 1)
- DHFR (dihydrofolate reductase)
- SERPINA7 (serpin family A member 7)
- CES1 (carboxylesterase 1)
- LDHB (lactate dehydrogenase B)
- LEPR (leptin receptor)
- ADAMTSL2 (ADAMTS like 2)
- DIO1 (iodothyronine deiodinase 1)
- ITPA (inosine triphosphatase)
- ABCD4 (ATP binding cassette subfamily D member 4)
- MMUT (methylmalonyl-CoA mutase)
- PLA2G4A (phospholipase A2 group IVA)
- AGXT2 (alanine--glyoxylate aminotransferase 2)
- TPI1 (triosephosphate isomerase 1)
- APP (amyloid beta precursor protein)
- MTR (5-methyltetrahydrofolate-homocysteine methyltransferase)

Gene list: Metabolism, Inborn Errors
Link: http://ctdbase.org/detail.go?type=disease&acc=MESH:D008661
